Organism: Homo sapiens
Source: MSigDB 2026.2.Hs, GO biological process

Members (7):
- B2M (beta-2-microglobulin)
- HLA-A (major histocompatibility complex, class I, A)
- HLA-B (major histocompatibility complex, class I, B)
- HLA-C (major histocompatibility complex, class I, C)
- HLA-E (major histocompatibility complex, class I, E)
- HLA-F (major histocompatibility complex, class I, F)
- HLA-G (major histocompatibility complex, class I, G)

Gene list: GOBP_ANTIGEN_PROCESSING_AND_PRESENTATION_OF_EXOGENOUS_PEPTIDE_ANTIGEN_VIA_MHC_CLASS_IB
antigen processing and presentation of exogenous peptide antigen via MHC class Ib
Exact source: GO:0002477
